# nucleoplasmic reticulum

Organism: Homo sapiens
Source: Harmonizome dataset COMPARTMENTS Text-mining Protein Localization Evidence Scores
Set type: cellular component
Association: protein-cellular component associations from automated text-mining of biomedical literature
Measurement: association by text-mining

Long, dynamic tubular channels, formed by invagination of the nuclear envelope, that extend deep into the nucleoplasm. The channels have an underlying lamina and are implicated in functioning in signaling and transport. (Gene Ontology, GO_0044195)

Genes (16):
- ZMPSTE24 (zinc metallopeptidase STE24)
- PCYT1A (phosphate cytidylyltransferase 1A, choline)
- LMNA (lamin A/C)
- RYR1 (ryanodine receptor 1)
- AURKA (aurora kinase A)
- RACK1 (receptor for activated C kinase 1)
- LMNB1 (lamin B1)
- RYR2 (ryanodine receptor 2)
- G6PC1 (glucose-6-phosphatase catalytic subunit 1)
- SREBF1 (sterol regulatory element binding transcription factor 1)
- MYC (MYC proto-oncogene, bHLH transcription factor)
- EIF2S1 (eukaryotic translation initiation factor 2 subunit alpha)
- PVALB (parvalbumin)
- NPPA (natriuretic peptide A)
- HBA1 (hemoglobin subunit alpha 1)
- HBA2 (hemoglobin subunit alpha 2)
